Curated Gene Ontology annotations of one organism
Evidence codes: IDA direct assay; IEP expression pattern; ISS sequence or structural similarity; NAS non-traceable author statement; TAS traceable author statement

extracellular region (cellular component, GO:0005576)
- B3EWG0 (Red pigment-concentrating hormone): located in, ISS

(1->3)-beta-D-glucan binding (molecular function, GO:0001872)
- Q8N0N3 (Beta-1,3-glucan-binding protein): enables, IDA PMID:11755673

alanine racemase activity (molecular function, GO:0008784)
- P83944 (Alanine racemase): enables, IDA PMID:12431412

arginine kinase activity (molecular function, GO:0004054)
- AK (Arginine kinase): enables, IDA PMID:12496430

protein homodimerization activity (molecular function, GO:0042803)
- TM1 (Tropomyosin): enables, ISS

hemolymph coagulation (biological process, GO:0042381)
- Q9U572 (Hemolymph clottable protein): involved in, IDA PMID:10561606

innate immune response (biological process, GO:0045087)
- Q8N0N3: involved in, NAS PMID:11755673

locomotion (biological process, GO:0040011)
- TM1: involved in, ISS

muscle system process (biological process, GO:0003012)
- TM1: involved in, IEP PMID:17263503; involved in, IEP

neuropeptide signaling pathway (biological process, GO:0007218)
- P83321 (FMRFamide-like neuropeptide FLP6): involved in, TAS PMID:11959015
- P83318 (FMRFamide-like neuropeptide FLP3): involved in, TAS PMID:11959015
- P83316 (FMRFamide-like neuropeptide FLP1): involved in, TAS PMID:11959015
- P83319 (FMRFamide-like neuropeptide FLP4): involved in, TAS PMID:11959015
- P83317 (FMRFamide-like neuropeptide FLP2): involved in, TAS PMID:11959015
- P83320 (FMRFamide-like neuropeptide FLP5): involved in, TAS PMID:11959015
- P83322 (FMRFamide-like neuropeptide FLP7): involved in, TAS PMID:11959015

phosphorylation (biological process, GO:0016310)
- AK: involved in, IDA PMID:12496430

regulation of muscle contraction (biological process, GO:0006937)
- TM1: involved in, ISS

Organism: Penaeus monodon
